# inviable stubby vegetative cell

Organism: Schizosaccharomyces pombe
Source: PomBase single-locus phenotype annotations

A cell morphology phenotype in which a vegetatively growing cell is inviable, and the cell diameter is larger than normal and the cell length is shorter than normal.

Genes whose perturbation gives this phenotype (14):
- uge1 (UDP-glucose 4-epimerase Uge1): uge1delta (deletion, microscopy) PMID:23697806
- fta2 (CENP-P family protein Fta2): fta2delta (deletion, microscopy) PMID:23697806
- sbg1 (actinomyosin ring linker protein Sbg1): sbg1+ (wild_type, Knockdown, microscopy) PMID:27898700
- prp10 (U2 snRNP-associated protein SF3B1): prp10-1 (amino_acid_mutation, Not assayed or wild type, microscopy) PMID:9003295
- mmm1 (ERMES complex subunit Mmm1): mmm1delta (deletion, microscopy) PMID:23697806
- omh6 (alpha-1,2-mannosyltransferase Omh6): omh6delta (deletion, microscopy) PMID:23697806
- exg2 (glucan glucosidase exg2): exg2+ (wild_type, Overexpression, microscopy) PMID:20852022
- sec66 (translocation subcomplex subunit Sec66): sec66delta (deletion, microscopy) PMID:23697806
- prp1 (U4/U6-U5 snRNP complex subunit Prp1): prp1-4 (amino_acid_mutation, Not assayed or wild type, microscopy) PMID:9003295; prp1-4 (amino_acid_mutation, Not assayed or wild type, microscopy) PMID:9286671
- cnx1 (calnexin Cnx1): cnx1delta (deletion, microscopy) PMID:23697806
- vid21 (NuA4 histone acetyltransferase complex scaffold subunit Vid21/Eaf1): vid21delta (deletion, microscopy) PMID:23697806
- cwf2 (active spliceosome conformation promoter Cwf2): prp3-5 (unknown, Not assayed or wild type, microscopy) PMID:9003295; prp3-3 (unknown, Not assayed or wild type, microscopy) PMID:9003295; prp3-4 (unknown, Not assayed or wild type, microscopy) PMID:9003295
- prp2 (U2 small nuclear RNA auxiliary factor small subunit, U2AF-59): prp2-2 (amino_acid_mutation, Not assayed or wild type, microscopy) PMID:9003295
- qns1 (glutamine-dependent NAD(+) synthetase): qns1delta (deletion, microscopy) PMID:23697806

Further genes annotated to more specific terms (4):
- nak1 (PAK-like kinase Nak1)
- wat1 (TOR complex subunit Wat1)
- end4 (clathrin adaptor End4)
- ceg1 (mRNA guanylyltransferase Ceg1)

Identifier: FYPO:0002107
Synonyms: inviable watermelon-shaped vegetative cell; lethal; stubby vegetative cell; stubby inviable cell during vegetative growth; stubby inviable vegetative cell
Parent terms: is a stubby vegetative cell; is a inviable vegetative cell with abnormal cell shape
Child terms with annotated genes: inviable stubby septated vegetative cell (3); inviable stubby mononucleate vegetative cell (2); inviable stubby multinucleate vegetative cell (1)
